microRNA set: Nucleotide Metabolism
Species: Mus musculus
Database: miEAA, miRPathDB WikiPathways mature

microRNAs (2):
mmu-miR-653-5p mmu-miR-704
